spinocerebellar ataxia 29
Danio rerio, Alliance of Genome Resources disease annotations

An autosomal dominant cerebellar ataxia that is characterized by progressive ataxia, intellectual disability, dysarthria and ophthalmoplegia, and has material basis in mutation in the ITPR1 gene.

Identifier: DOID:0050978
Synonyms: ACV; aplasia of cerebellar vermis; CEREBELLAR ATAXIA, CONGENITAL NONPROGRESSIVE, AUTOSOMAL DOMINANT; cerebellar ataxia, early-onset, nonprogressive; cerebellar vermis aplasia; CNPCA
Parent terms: is a autosomal dominant cerebellar ataxia
Evidence codes: IEA electronic annotation

Associated genes (2):
- itpr1a (inositol 1,4,5-trisphosphate receptor, type 1a): implicated via orthology, IEA based on ITPR1 (Hsa)
- itpr1b (inositol 1,4,5-trisphosphate receptor, type 1b): implicated via orthology, IEA based on ITPR1 (Hsa)
